cellular response to iron ion
Mus musculus, Gene Ontology annotations

Any process that results in a change in state or activity of a cell (in terms of movement, secretion, enzyme production, gene expression, etc.) as a result of an iron ion stimulus.

Identifier: GO:0071281
Synonyms: cellular response to iron
Parent terms: is a response to iron ion; is a cellular response to metal ion
Child terms with annotated genes: cellular response to iron(III) ion (3)
Aspect: biological process
Evidence codes: IEA electronic annotation; IMP mutant phenotype; ISO sequence orthology; ISS sequence or structural similarity; TAS traceable author statement

Genes annotated directly (3):
- Tfap2a (transcription factor AP-2, alpha): involved in, ISS; ISO
- Bmp6 (bone morphogenetic protein 6): involved in, IMP (occurs in hepatocyte; occurs in pancreatic acinar cell; occurs in heart; occurs in renal convoluted tubule) PMID:19252488
- Tfrc (transferrin receptor): involved in, TAS PMID:25860887

Genes annotated directly: involved in, IEA; ISO (5):
Slc25a39, B2m, Hfe, Tfr2, Trf

Further genes annotated to more specific terms (2):
Ireb2, Ccnb1
